Organism: Homo sapiens
Source: Alliance of Genome Resources disease annotations
Evidence codes: IAGP association of genotype and phenotype

Associated genes (1):
- PLCE1 (phospholipase C epsilon 1): implicated, IAGP

Disease: nephrotic syndrome type 3
A familial nephrotic syndrome characterized by early childhood onset, steroid restance and diffuse mesangial sclerosis in most patients that has material basis in homozygous or compound heterozygous mutation in the PLCE1 gene on chromosome 10q23.
Identifier: DOID:0080382
Synonyms: early-onset nephrotic syndrome type 3; NPHS3; PLCE1-related condition
Parent terms: is a autosomal recessive disease; is a familial nephrotic syndrome
